nonbacterial
Homo sapiens, Harmonizome dataset GeneRIF Biological Term Annotations

Set type: biological term
Association: gene-biological term associations from literature-supported statements describing functions of genes
Measurement: association by literature curation

Genes (12):
TLR9, NOD2, IRAK4, CALCA, SP1, TLR4, TLR3, IL1RN, CCL3, TLR1, TLR7, IL10
